Organism: Homo sapiens
Source: Enrichr library Rare Diseases AutoRIF ARCHS4 Predictions
Set type: genes associated with a disease
Resource: https://amp.pharm.mssm.edu/geneshot/

Genes (200):
ABCA3, ABR, ACAP3, ACO2, ACTR1A, ADAM11, ADD1, ADGRB2, AGAP2, AKT1, ANKRD52, ANXA6, AP2A1, AP2B1, AP2M1, APBB1, ARHGAP35, ARHGEF2, ATP1A3, ATXN7L3, B4GALNT4, BAG6, BRSK1, BSG, BTBD2,
CABIN1, CADM3, CALM3, CAMTA2, CARM1, CCAR2, CDC42BPB, CDK16, CFL1, CHERP, CIC, CLIP2, CLIP3, CLSTN3, CNN2, CNTNAP1, CRTC1, CSNK1G2, CTIF, DAPK3, DBN1, DCAF15, DCTN1, DGCR2, DGKZ,
DIRAS1, DKK3, DLG4, DNAJB2, DNAJC5, DYNLL2, EEF2, EIF4H, EXOC7, FAM131B, FAM168A, FAM168B, FAM219A, FBXL19, FLII, FLNA, FSCN1, FURIN, GDI1, GGT7, GIT1, GNAI2, GNB1, GNB2, GNL1,
GPRC5B, HDAC5, HK1, HNRNPUL2, HS6ST1, IGSF8, IQSEC1, KCNA2, KCNQ2, KCTD17, KCTD2, KDM5C, KHSRP, KIF1A, KIF3C, KLC2, KLF16, KLHDC3, LASP1, LDB1, LLGL1, LMNB2, LMTK3, LYNX1, MAP1S,
MAP4, MAP7D1, MAPRE3, MEGF8, MFN2, MGRN1, MINK1, MLLT1, MMS19, MPRIP, MTCH1, NACC1, NACC2, NCDN, NCS1, NDRG4, NDST1, NELFB, NLGN2, NRXN2, NTRK2, OLFM2, PAFAH1B1, PDE4A, PDZD4,
PGAM1, PHRF1, PI4KA, PIP5K1C, PKM, PKN1, PLCG1, PLEKHM2, PLPPR2, PNPLA6, PPFIA3, PPP1R12C, PPP1R9B, PPP2R1A, PPP3R1, PPP5C, PPP6R2, PRKACA, PRRC2A, PRRC2B, PTBP1, PTK7, PTPA, PTPRS, RAB35,
RANGAP1, RAVER1, REXO1, RIMS3, RP11-343C2.11, RPS6KA4, RTL8C, RTN3, RUSC2, SBF1, SCAF1, SCRN1, SEC61A1, SEPTIN5, SEPTIN9, SGTA, SH3BP5L, SIN3B, SKI, SLC25A22, SNPH, SPTAN1, SREBF2, STRN4, SYT11,
TAOK2, TFE3, THRA, THY1, TLE5, TNPO2, TOLLIP, TOM1L2, TRIM28, TRPC4AP, TTYH1, TTYH3, TUBB, TWF2, UBA1, UPF1, USP19, USP5, VCP, WDR1, WDR82, YWHAG, ZBTB47, ZC3H7B, ZYX

Gene set: Trigonocephaly ptosis mental retardation
